KRT27 (Homo sapiens): relations recorded in MSigDB transcription factor motif sets

KRT27 has its expression controlled by MAFG; NFE2L1.